SMIM15-AS1
Homo sapiens, Enrichr library lncHUB lncRNA Co-Expression

Set type: genes whose expression correlates most with the named gene across public RNA-seq samples
Resource: https://amp.pharm.mssm.edu/lnchub/

Genes (100):
- ABHD17C (abhydrolase domain containing 17C, depalmitoylase)
- ADAP1 (ArfGAP with dual PH domains 1)
- ANKRD40CL (ANKRD40 C-terminal like)
- ANKS4B (ankyrin repeat and sterile alpha motif domain containing 4B)
- AP3B1 (adaptor related protein complex 3 subunit beta 1)
- ATP10B (ATPase phospholipid transporting 10B (putative))
- ATP8B1 (ATPase phospholipid transporting 8B1)
- B3GALT9 (beta-1,3-galactosyltransferase 9)
- B3GNT3 (UDP-GlcNAc:betaGal beta-1,3-N-acetylglucosaminyltransferase 3)
- BCL2L14 (BCL2 like 14)
- CAPN15 (calpain 15)
- CAPN5 (calpain 5)
- CDC42EP5 (CDC42 effector protein 5)
- CDX1 (caudal type homeobox 1)
- CLINT1 (clathrin interactor 1)
- CNNM4 (cyclin and CBS domain divalent metal cation transport mediator 4)
- COX19 (cytochrome c oxidase assembly factor COX19)
- CRB3 (crumbs cell polarity complex component 3)
- CSNK2A3 (casein kinase 2 alpha 3)
- CYP2S1 (cytochrome P450 family 2 subfamily S member 1)
- DNAAF5 (dynein axonemal assembly factor 5)
- DNAJA3 (DnaJ heat shock protein family (Hsp40) member A3)
- DTWD2 (DTW motif tRNA-uridine aminocarboxypropyltransferase 2)
- EFNA2 (ephrin A2)
- EPS8L3 (EPS8 signaling adaptor L3)
- ERICH6B (glutamate rich 6B)
- ETHE1 (ETHE1 persulfide dioxygenase)
- F2RL1 (F2R like trypsin receptor 1)
- FAM120A (family with sequence similarity 120 member A)
- FAM120A2P (family with sequence similarity 120A2, pseudogene)
- FBXL14 (F-box and leucine rich repeat protein 14)
- FUT2 (fucosyltransferase 2 (H blood group))
- FUT3 (fucosyltransferase 3 (Lewis blood group))
- FUT5 (fucosyltransferase 5)
- GAL3ST2 (galactose-3-O-sulfotransferase 2)
- GMDS (GDP-mannose 4,6-dehydratase)
- GNA11 (G protein subunit alpha 11)
- GNL3L (G protein nucleolar 3 like)
- GPR35 (G protein-coupled receptor 35)
- GSKIP (GSK3B interacting protein)
- HARBI1 (harbinger transposase derived 1)
- HNF4G (hepatocyte nuclear factor 4 gamma)
- INAVA (innate immunity activator)
- KLF3 (KLF transcription factor 3)
- LNX2 (ligand of numb-protein X 2)
- LRP10 (LDL receptor related protein 10)
- LRP5 (LDL receptor related protein 5)
- MARS2 (methionyl-tRNA synthetase 2, mitochondrial)
- MCU (mitochondrial calcium uniporter)
- MFSD11 (major facilitator superfamily domain containing 11)
- MGAT4B (alpha-1,3-mannosyl-glycoprotein 4-beta-N-acetylglucosaminyltransferase B)
- MISP (mitotic spindle positioning)
- MROH8 (maestro heat like repeat family member 8)
- MST1R (macrophage stimulating 1 receptor)
- MUC13 (mucin 13, cell surface associated)
- MYH14 (myosin heavy chain 14)
- MYO1A (myosin IA)
- MYO5B (myosin VB)
- NOA1 (nitric oxide associated 1)
- NRARP (NOTCH regulated ankyrin repeat protein)
- NT5C1B-RDH14 (NT5C1B-RDH14 readthrough)
- NUDT4B (nudix hydrolase 4B)
- OMP (olfactory marker protein)
- PATL1 (PAT1 homolog 1, processing body mRNA decay factor)
- PCDH1 (protocadherin 1)
- PDE12 (phosphodiesterase 12)
- PHLDA2 (pleckstrin homology like domain family A member 2)
- PIP5K1B (phosphatidylinositol-4-phosphate 5-kinase type 1 beta)
- PKP2 (plakophilin 2)
- PLS1 (plastin 1)
- PRKAR2A (protein kinase cAMP-dependent type II regulatory subunit alpha)
- RAB19 (RAB19, member RAS oncogene family)
- RBM47 (RNA binding motif protein 47)
- SEC24A (SEC24 homolog A, COPII component)
- SGPP2 (sphingosine-1-phosphate phosphatase 2)
- SH3RF2 (SH3 domain containing ring finger 2)
- SLC25A5 (solute carrier family 25 member 5)
- SLC67A2 (solute carrier family 67 member 2)
- SMIM15 (small integral membrane protein 15)
- SP2 (Sp2 transcription factor)
- SPTLC1 (serine palmitoyltransferase long chain base subunit 1)
- ST14 (ST14 transmembrane serine protease matriptase)
- TJP3 (tight junction protein 3)
- TMED7-TICAM2 (TMED7-TICAM2 readthrough)
- TMEM185B (transmembrane protein 185B)
- TMEM238 (transmembrane protein 238)
- TMEM238L (transmembrane protein 238 like)
- TMEM45B (transmembrane protein 45B)
- TNFRSF10A (TNF receptor superfamily member 10a)
- TOR4A (torsin family 4 member A)
- TSPAN8 (tetraspanin 8)
- VDAC1 (voltage dependent anion channel 1)
- VIL1 (villin 1)
- XK (X-linked Kx blood group antigen, Kell and VPS13A binding protein)
- ZBTB7A (zinc finger and BTB domain containing 7A)
- ZC3HAV1L (ZC3HAV1 like)
- ZFP64 (ZFP64 zinc finger protein)
- ZFP91-CNTF (ZFP91-CNTF readthrough (NMD candidate))
- ZNF575 (zinc finger protein 575)
- ZNF771 (zinc finger protein 771)
